Organism: Homo sapiens
Source: Enrichr library Rare Diseases AutoRIF ARCHS4 Predictions
Set type: genes associated with a disease
Resource: https://amp.pharm.mssm.edu/geneshot/

Genes (200):
LORICRIN, TRIM29, ESRP2, GPR87, LGALS7B, TMEM86A, SGCG, LAD1, SPRR1B, KRT10, LCE2B, KPLCE, JUP, KRTDAP, CNFN, MTRNR2L2, PERM1, DSC3, PKP3, CALML3, DEFB4B, LCE2D, S100A7A, LMOD2, CKMT2,
LCE1B, CELSR2, FAT2, C10orf71, ADGRF4, SPRR1A, APOBEC2, KRT6A, PPP1R3C, SPRR2B, SYNPO2L, SULT2B1, KRT1, KRT17, CERS3, TACC2, DEFB4A, CRYBG2, ZNF750, TGM1, STYXL2, TCAP, CLIP1, CLCA2, CALML5,
JPH2, SH3RF2, PLA2G4E, LCE1F, PROM2, PLA2G4F, GSDMC, SPRR2F, AQP3, SPRR2D, GJB2, IVL, WFDC5, KRT14, PNLIPRP3, SRL, SCEL, DSG1, FOXN1, GJB5, RHCG, FBXO40, DSC2, KRT80, CSTA,
CASP14, RBM24, SFN, IL20RB, KPRP, KRT16P3, GSDMA, KRT75, MYOM1, DSC1, TMPRSS11D, DMKN, IRX5, EVPL, KLK5, LCE2C, PI3, FGFBP1, LCE2A, SERPINB4, KRT6B, KLK10, IGSF3, FITM1, LYPD3,
PPL, FLG2, SERPINB12, CYP4F22, HR, UNC45B, GRHL3, HSPB1, DSP, GRHL1, CAPNS2, SPRR2A, SPRR2G, OBSCN, BPIFC, LCE1E, ENO3, IFFO2, HRC, TP63, PPP1R13L, PLA2G2F, IL36RN, IRF6, LRRC39,
RP1-20N18.10, LGALS7, SACK1B, POF1B, FAM25A, LY6G6C, KRT16, PGLYRP3, LCE1A, ALOX12B, ALOXE3, ALDH3B2, TRDN, LDB3, EPN3, PLA2G4D, LY6D, ATP2A2, TRIM54, KLK7, MYL3, NECTIN1, PPP1R3A, FLG, SACK1C,
SLURP1, S100A14, S100A7, KLK13, FHIP1A, KRT5, TXLNB, CDSN, LCE3D, ANXA8L1, KRT6C, COL17A1, PGLYRP4, FABP5P7, PACSIN3, SDC1, NCCRP1, MB, MYOZ2, TNNC1, CTC-518B2.8, PKP1, COX6A2, SBSN, CWH43,
CMYA5, TGM3, SPINK5, LCE6A, DSG3, WFDC12, CDH3, SMYD1, ABCA12, PERP, A2ML1, DUOXA1, SPRR2E, EPHX3, LCE1C, SERPINB13, CSRP3, SERPINB5, GJB6, HSPB8, GJB3, RAB25, SMCO1, IL36G, ASPRV1

Gene list: Deafness progressive with stapes fixation
